Organism: Mus musculus
Source: miEAA, NPInter mature

microRNAs (14):
- mmu-miR-1962
- mmu-miR-151-3p
- mmu-miR-6240
- mmu-miR-33-5p
- mmu-miR-29c-3p
- mmu-miR-7b-5p
- mmu-miR-15b-5p
- mmu-miR-1197-3p
- mmu-miR-503-5p
- mmu-miR-485-5p
- mmu-miR-29b-3p
- mmu-miR-6342
- mmu-miR-141-3p
- mmu-miR-7a-5p

microRNA set: NONMMUG018595
